microRNA set: Metalloprotease DUBs
Species: Homo sapiens
Database: miEAA, miRPathDB Reactome mature

microRNAs (21):
hsa-miR-760, hsa-miR-6745, hsa-miR-4483, hsa-miR-615-3p, hsa-miR-221-3p, hsa-miR-193b-3p, hsa-miR-363-5p, hsa-miR-653-5p, hsa-miR-34a-5p, hsa-miR-8057, hsa-miR-6766-5p, hsa-miR-100-5p, hsa-miR-5693, hsa-miR-6716-5p, hsa-miR-6822-3p, hsa-miR-1276, hsa-miR-4766-5p, hsa-miR-6756-5p, hsa-miR-23b-3p, hsa-miR-1293, hsa-miR-146a-3p
